Muller cells, Eye
Homo sapiens, singleCellBase

Papers: Photic generation of 11-cis-retinal in bovine retinal pigment epithelium | Comprehensive identification of mRNA isoforms reveals the diversity of neural cell-surface molecules with roles in retinal development and disease
Tissue: Eye

Markers, PMID 31694912 (2):
- RGR (retinal G protein coupled receptor)
- RLPB1

Markers, PMID 32620864 (1):
- CRB1 (crumbs cell polarity complex component 1)
